Organism: Homo sapiens
Source: Orphanet rare diseases and associated genes

Associated genes (1):
- ERBB2 (erb-b2 receptor tyrosine kinase 2): biomarker tested, PMID:27468182

Disease: Adenocarcinoma of the oesophagus and oesophagogastric junction
Esophageal adenocarcinoma (EAC) is a sub-type of esophageal carcinoma (EC) affecting the glandular cells of the lower esophagus at the junction with the stomach.
Identifier: ORPHA:99976
Parent terms: is a Carcinoma of esophagus
